Organism: Xenopus tropicalis
Source: Gene Ontology annotations
Aspect: molecular function
Evidence codes: IEA electronic annotation

Genes annotated directly (1):
- dhrs7b (dehydrogenase/reductase (SDR family) member 7B): enables, IEA

GO term: acylglycerone-phosphate reductase (NADP+) activity
Catalysis of the reaction: 1-hexadecanoyl-sn-glycero-3-phosphate + NADP+ = 1-hexadecanoylglycerone 3-phosphate + H+ + NADPH.
Identifier: GO:0000140
Synonyms: 1-acyldihydroxyacetone-phosphate reductase activity
Parent terms: is a oxidoreductase activity, acting on the CH-OH group of donors, NAD or NADP as acceptor
